# negative regulation of transport

Organism: Homo sapiens
Source: Harmonizome dataset GO Biological Process Annotations 2023
Set type: biological process
Association: gene-biological process associations from curated gene annotations
Measurement: association by literature curation

Any process that stops, prevents, or reduces the frequency, rate or extent of the directed movement of substances (such as macromolecules, small molecules, ions) into, out of or within a cell, or between cells, by means of some agent such as a transporter or pore. (Gene Ontology, GO_0051051)

Genes (40):
ABCA7 ARL6IP5 CRYAA CRYAB CTTNBP2NL DDI2 EGF EPHA3 ERBB3 HAMP ITGAV ITGB3 LGALS3 LILRB1 LRSAM1 MCTP1 MTMR2 NDFIP1 NDFIP2 NR1H2 NR1H3 NRG1 PACSIN3 PPM1F PRKD1
PRKN PTEN PXK RAB7A RUBCN SCAMP5 SFRP4 SNCA SNX12 SNX3 SNX33 SYT11 TRAT1 WWP2 YRDC

Link: http://amigo.geneontology.org/amigo/term/GO_0051051
